Gene list: GOBP_THYROID_HORMONE_METABOLIC_PROCESS
Species: Homo sapiens
Database: MSigDB 2026.2.Hs, GO biological process
Description: thyroid hormone metabolic process
Exact source: GO:0042403

Members (27):
CTSB, SULT1B1, CRYM, SLC26A7, DUOX1, SULT1A3, SLC16A2, IYD, DUOX2, PAX8, CTSK, DUOXA1, FOXE1, GATA3, SULT1A4, DIO3, SULT1A1, TPO, SLCO1C1, SULT2A1, DIO2, TG, DUOXA2, SLC5A5, CPQ,
DIO1, HPN
